GO term: P450-containing electron transport chain
Species: Escherichia coli K-12
Database: Gene Ontology annotations
Description: A electron transport chain in which one or more electron carriers operate to transfer electrons from donors to a cytochrome P450 protein or domain. Electron carriers operating in this chain include FAD-containing flavoproteins or domains, FMN domains, ferredoxins and cytochrome b5. The reduced cytochrome P450 functions as the terminal oxidase and participates in a wide range of biochemical pathways.
Identifier: GO:0140647
Parent terms: is a electron transport chain
Aspect: biological process
Evidence codes: IEA electronic annotation

Genes annotated directly (1):
- fdx (reduced ferredoxin): involved in, IEA
